Set: neuron-neuron synaptic transmission
Species: Homo sapiens
Database: Harmonizome dataset GO Biological Process Annotations 2015
Description: The process of communication from a neuron to another neuron across a synapse. (Gene Ontology, GO_0007270)
Link: http://amigo.geneontology.org/amigo/term/GO:0007270
Set type: biological process

Genes (57):
- DRD2 (dopamine receptor D2)
- TH (tyrosine hydroxylase)
- CRH (corticotropin releasing hormone)
- GLRA1 (glycine receptor alpha 1)
- CLSTN3 (calsyntenin 3)
- GABRA1 (gamma-aminobutyric acid type A receptor subunit alpha1)
- SHC3 (SHC adaptor protein 3)
- CRHBP (corticotropin releasing hormone binding protein)
- GRIN2A (glutamate ionotropic receptor NMDA type subunit 2A)
- GLRB (glycine receptor beta)
- DLGAP2 (DLG associated protein 2)
- GRIK4 (glutamate ionotropic receptor kainate type subunit 4)
- GRID2 (glutamate ionotropic receptor delta type subunit 2)
- UNC13A (unc-13 homolog A)
- VDAC1 (voltage dependent anion channel 1)
- NAPA (NSF attachment protein alpha)
- HRH2 (histamine receptor H2)
- TMOD2 (tropomodulin 2)
- GRIN2C (glutamate ionotropic receptor NMDA type subunit 2C)
- GRIK1 (glutamate ionotropic receptor kainate type subunit 1)
- CACNB4 (calcium voltage-gated channel auxiliary subunit beta 4)
- CDH8 (cadherin 8)
- GRIK5 (glutamate ionotropic receptor kainate type subunit 5)
- GRIA4 (glutamate ionotropic receptor AMPA type subunit 4)
- DRD4 (dopamine receptor D4)
- UNC13B (unc-13 homolog B)
- GRIK3 (glutamate ionotropic receptor kainate type subunit 3)
- CDK5 (cyclin dependent kinase 5)
- CNIH3 (cornichon family AMPA receptor auxiliary protein 3)
- DRD3 (dopamine receptor D3)
- SLC1A4 (solute carrier family 1 member 4)
- DRD1 (dopamine receptor D1)
- ALS2 (alsin Rho guanine nucleotide exchange factor ALS2)
- GRIA1 (glutamate ionotropic receptor AMPA type subunit 1)
- GRIN2D (glutamate ionotropic receptor NMDA type subunit 2D)
- CAMK4 (calcium/calmodulin dependent protein kinase IV)
- SLC17A7 (solute carrier family 17 member 7)
- KIF1B (kinesin family member 1B)
- SLC6A5 (solute carrier family 6 member 5)
- GRIN3A (glutamate ionotropic receptor NMDA type subunit 3A)
- CNIH2 (cornichon family AMPA receptor auxiliary protein 2)
- DRD5 (dopamine receptor D5)
- PTEN (phosphatase and tensin homolog)
- PLAT (plasminogen activator, tissue type)
- GRIN3B (glutamate ionotropic receptor NMDA type subunit 3B)
- GRIA3 (glutamate ionotropic receptor AMPA type subunit 3)
- GABRB2 (gamma-aminobutyric acid type A receptor subunit beta2)
- CACNA1A (calcium voltage-gated channel subunit alpha1 A)
- P2RX1 (purinergic receptor P2X 1)
- PRKN (parkin RBR E3 ubiquitin protein ligase)
- GRIN1 (glutamate ionotropic receptor NMDA type subunit 1)
- GRIA2 (glutamate ionotropic receptor AMPA type subunit 2)
- GRIN2B (glutamate ionotropic receptor NMDA type subunit 2B)
- GABRG2 (gamma-aminobutyric acid type A receptor subunit gamma2)
- GRID1 (glutamate ionotropic receptor delta type subunit 1)
- RASD2 (RASD family member 2)
- GRIK2 (glutamate ionotropic receptor kainate type subunit 2)
